Therapeutic Target Database, clinical trial target

Drugs by highest clinical status
Phase 1: ASG-5ME

Function: Choline transporter that plays a role in the choline-acetylcholine system and is required to the efferent innervation of hair cells in the olivocochlear bundle for the maintenance of physiological function of outer hair cells and the protection of hair cells from acoustic injury (By similarity). Also described as a thiamine pyrophosphate transporter in colon, may mediate the absorption of microbiota-generated thiamine pyrophosphate and contribute to host thiamine (vitamin B1) homeostasis.
Class: Choline transporter-like
Synonyms: hTPPT1; Thiamine pyrophosphate transporter 1; Solute carrier family 44 member 4; NG22; CTL4; C6orf29
Gene: SLC44A4
Target: Choline transporter-like protein 4 (SLC44A4)
